# tongue carcinoma

Organism: Rattus norvegicus
Source: Rat Genome Database disease ontology annotations
Evidence codes: ISO sequence orthology

A tongue cancer that derives from epithelial cells that cover the surface of the tongue.

Genes annotated directly (1):
- Bub1b (BUB1 mitotic checkpoint serine/threonine kinase B): ISO PMID:20204288

Identifier: DOID:0080641
Parent terms: is a carcinoma; is a tongue cancer
